CEP164P1
Homo sapiens, miEAA, NPInter mature

microRNAs (17):
- hsa-miR-10a-3p
- hsa-miR-454-3p
- hsa-miR-486-3p
- hsa-miR-30e-3p
- hsa-miR-30b-3p
- hsa-miR-30d-3p
- hsa-miR-145-3p
- hsa-miR-5195-3p
- hsa-miR-590-3p
- hsa-miR-326
- hsa-miR-21-3p
- hsa-miR-214-5p
- hsa-miR-199a-5p
- hsa-miR-199b-5p
- hsa-miR-140-3p
- hsa-miR-330-3p
- hsa-miR-10b-3p
